# GOBP_GLYCOLIPID_BIOSYNTHETIC_PROCESS

Organism: Mus musculus
Source: MSigDB 2026.2.Mm, GO biological process

glycolipid biosynthetic process

Members (86):
- St8sia5 (ST8 alpha-N-acetyl-neuraminide alpha-2,8-sialyltransferase 5)
- St6galnac4 (ST6 (alpha-N-acetyl-neuraminyl-2,3-beta-galactosyl-1,3)-N-acetylgalactosaminide alpha-2,6-sialyltransferase 4)
- Fut9 (fucosyltransferase 9)
- B4galnt1 (beta-1,4-N-acetyl-galactosaminyl transferase 1)
- St6galnac6 (ST6 (alpha-N-acetyl-neuraminyl-2,3-beta-galactosyl-1,3)-N-acetylgalactosaminide alpha-2,6-sialyltransferase 6)
- B4galt5 (UDP-Gal:betaGlcNAc beta 1,4-galactosyltransferase, polypeptide 5)
- B4galt3 (UDP-Gal:betaGlcNAc beta 1,4-galactosyltransferase, polypeptide 3)
- A3galt2 (alpha 1,3-galactosyltransferase 2)
- Pigu (phosphatidylinositol glycan anchor biosynthesis, class U)
- Pigq (phosphatidylinositol glycan anchor biosynthesis, class Q)
- Dpm1 (dolichyl-phosphate mannosyltransferase subunit 1, catalytic)
- Sptlc2 (serine palmitoyltransferase, long chain base subunit 2)
- Pigh (phosphatidylinositol glycan anchor biosynthesis, class H)
- Gba2 (glucosidase beta 2)
- Pigb (phosphatidylinositol glycan anchor biosynthesis, class B)
- Pigo (phosphatidylinositol glycan anchor biosynthesis, class O)
- Pigk (phosphatidylinositol glycan anchor biosynthesis, class K)
- St8sia4 (ST8 alpha-N-acetyl-neuraminide alpha-2,8-sialyltransferase 4)
- Pgap1 (post-GPI attachment to proteins 1)
- Slc30a5 (solute carrier family 30 (zinc transporter), member 5)
- Mppe1 (metallophosphoesterase 1)
- Pgap4 (post-GPI attachment to proteins GalNAc transferase 4)
- St8sia3 (ST8 alpha-N-acetyl-neuraminide alpha-2,8-sialyltransferase 3)
- Sgms1 (sphingomyelin synthase 1)
- Pign (phosphatidylinositol glycan anchor biosynthesis, class N)
- Arv1 (ARV1 homolog, fatty acid homeostasis modulator)
- Pgap3 (post-GPI attachment to proteins 3)
- B3galt1 (UDP-Gal:betaGlcNAc beta 1,3-galactosyltransferase, polypeptide 1)
- Gltp (glycolipid transfer protein)
- Plekha8 (pleckstrin homology domain containing A8)
- Pigyl (phosphatidylinositol glycan anchor biosynthesis, class Y-like)
- Cwh43 (cell wall biogenesis 43 C-terminal homolog)
- Pigl (phosphatidylinositol glycan anchor biosynthesis, class L)
- St8sia6 (ST8 alpha-N-acetyl-neuraminide alpha-2,8-sialyltransferase 6)
- St6galnac3 (ST6 (alpha-N-acetyl-neuraminyl-2,3-beta-galactosyl-1,3)-N-acetylgalactosaminide alpha-2,6-sialyltransferase 3)
- Dpm2 (dolichyl-phosphate mannosyltransferase subunit 2, regulatory)
- Pigp (phosphatidylinositol glycan anchor biosynthesis, class P)
- Slc35c1 (solute carrier family 35, member C1)
- Degs1l (delta 4-desaturase, sphingolipid 1 like)
- Gal3st2 (galactose-3-O-sulfotransferase 2)
- Tm9sf2 (transmembrane 9 superfamily member 2)
- Pigs (phosphatidylinositol glycan anchor biosynthesis, class S)
- St6galnac1 (ST6 (alpha-N-acetyl-neuraminyl-2,3-beta-galactosyl-1,3)-N-acetylgalactosaminide alpha-2,6-sialyltransferase 1)
- Pigm (phosphatidylinositol glycan anchor biosynthesis, class M)
- Dolk (dolichol kinase)
- Pgap2 (post-GPI attachment to proteins 2)
- Pigt (phosphatidylinositol glycan anchor biosynthesis, class T)
- Cers2 (ceramide synthase 2)
- Gba1 (glucosylceramidase beta 1)
- Degs1 (delta 4-desaturase, sphingolipid 1)
- Pigf (phosphatidylinositol glycan anchor biosynthesis, class F)
- Ugcg (UDP-glucose ceramide glucosyltransferase)
- Gal3st2c (galactose-3-O-sulfotransferase 2C)
- B4galt4 (UDP-Gal:betaGlcNAc beta 1,4-galactosyltransferase, polypeptide 4)
- A4galt (alpha 1,4-galactosyltransferase)
- Kdsr (3-ketodihydrosphingosine reductase)
- Pigv (phosphatidylinositol glycan anchor biosynthesis, class V)
- Fa2h (fatty acid 2-hydroxylase)
- Gal3st4 (galactose-3-O-sulfotransferase 4)
- Pigw (phosphatidylinositol glycan anchor biosynthesis, class W)
- Pigx (phosphatidylinositol glycan anchor biosynthesis, class X)
- Pigg (phosphatidylinositol glycan anchor biosynthesis, class G)
- Gm6993 (predicted gene 6993)
- Gal3st1 (galactose-3-O-sulfotransferase 1)
- Pyurf (Pigy upstream reading frame)
- St3gal6 (ST3 beta-galactoside alpha-2,3-sialyltransferase 6)
- B4galt6 (UDP-Gal:betaGlcNAc beta 1,4-galactosyltransferase, polypeptide 6)
- Pigz (phosphatidylinositol glycan anchor biosynthesis, class Z)
- B3galt2 (UDP-Gal:betaGlcNAc beta 1,3-galactosyltransferase, polypeptide 2)
- Ugt8a (UDP galactosyltransferase 8A)
- B3galt4 (UDP-Gal:betaGlcNAc beta 1,3-galactosyltransferase, polypeptide 4)
- Sccpdh (saccharopine dehydrogenase (putative))
- Piga (phosphatidylinositol glycan anchor biosynthesis, class A)
- Gpaa1 (GPI anchor attachment protein 1)
- St3gal1 (ST3 beta-galactoside alpha-2,3-sialyltransferase 1)
- St3gal3 (ST3 beta-galactoside alpha-2,3-sialyltransferase 3)
- Gal3st3 (galactose-3-O-sulfotransferase 3)
- St8sia2 (ST8 alpha-N-acetyl-neuraminide alpha-2,8-sialyltransferase 2)
- Dpm3 (dolichyl-phosphate mannosyltransferase polypeptide 3)
- Pigc (phosphatidylinositol glycan anchor biosynthesis, class C)
- Fut4 (fucosyltransferase 4)
- St6galnac5 (ST6 (alpha-N-acetyl-neuraminyl-2,3-beta-galactosyl-1,3)-N-acetylgalactosaminide alpha-2,6-sialyltransferase 5)
- Sptssa (serine palmitoyltransferase, small subunit A)
- St3gal2 (ST3 beta-galactoside alpha-2,3-sialyltransferase 2)
- St3gal4 (ST3 beta-galactoside alpha-2,3-sialyltransferase 4)
- Sptlc1 (serine palmitoyltransferase, long chain base subunit 1)

Exact source: GO:0009247
